Organism: Homo sapiens
Source: DisGeNET, all sources
Class: Mental or Behavioral Dysfunction

Score 0.3 or more (58):
DRD2, HCRT, HCRTR1, POMC, ADCY1, ADCY8, ADORA1, ADORA2A, RHOA, AVP, BDNF, RUNX2, CCKBR, CHRM5, CHRNA5, CHRNA7, CHRNB2, CHRNB4, CNR1, CREB1, CRH, CRP, FAAH, FOS, GNAI1,
GNAO1, GNAS, GRIA1, GRIA2, GRIN2A, HRH1, HRH2, HTR2C, IFNA2, SMAD1, SMAD5, MMP9, NOS2, NPY, NPTX2, NPY2R, OPRD1, OPRK1, OPRL1, PER1, PNOC, MAPK1, MAPK3, PRL, REN,
SLC6A1, SLC6A4, TACR1, PER3, PER2, CHRNA6, ARL6IP5, SMURF1

Score below 0.1, mostly text-mined (22):
AR, KLK3, ABL1, AQP6, COMT, GJB2, GPI, GRIN2B, GSK3B, KIF22, LRP2, MAOA, ABCB1, TFF3, NCOA4, NR0B2, NR1I2, MCF2L, XYLT2, MLST8, PPP1R1B, ANKK1

Disease: Substance Withdrawal Syndrome
UMLS: C0038587
